AZD3229
Homo sapiens, Probes & Drugs

Targets (4):
- KIT (KIT proto-oncogene, receptor tyrosine kinase): biochemical pActivity 8.52; cellular pActivity 8.05
- PDGFRB (platelet derived growth factor receptor beta): cellular pActivity 8.1
- KDR (kinase insert domain receptor): cellular pActivity 5.86
- PDGFRA (platelet derived growth factor receptor alpha): biochemical pActivity 9.0; cellular pActivity 8.33
